Organism: Bos taurus
Source: Gene Ontology annotations
Aspect: molecular function
Evidence codes: IEA electronic annotation; ISS sequence or structural similarity

Genes annotated directly (1):
- SLC25A29 (solute carrier family 25 member 29): enables, ISS; IEA

Genes annotated directly: enables, IEA (5):
SLC7A7, SLC7A6, SLC7A3, SLC7A1, SLC66A1

Further genes annotated to more specific terms (12):
SLC38A5, SLC15A4, SLC38A9, SLC7A2, SLC38A3, SLC22A2, LOC525820, SLC47A1, MGC138914, LOC504861, TMEM44, SLC7A9

GO term: basic amino acid transmembrane transporter activity
Enables the transfer of basic amino acids from one side of a membrane to the other. Basic amino acids have side chains with a positive charge at pH 7.3.
Identifier: GO:0015174
Synonyms: basic amino acid permease activity
Parent terms: is a amino acid transmembrane transporter activity
Child terms with annotated genes: high-affinity basic amino acid transmembrane transporter activity (1); L-histidine transmembrane transporter activity (5); L-lysine transmembrane transporter activity (6); L-arginine transmembrane transporter activity (13); broad specificity neutral L-amino acid:basic L-amino acid antiporter activity (1)
